Organism: Homo sapiens
Source: Rat Genome Database disease ontology annotations
Evidence codes: IAGP association of genotype and phenotype

Genes annotated directly (1):
- INTS11 (integrator complex subunit 11): IAGP from ClinVar; IAGP from OMIM; IAGP from ClinVar PMID:25741868; 1 more

Disease: neurodevelopmental disorder with motor and language delay, ocular defects, and brain abnormalities
An autosomal recessive intellectual developmental disorder that is characterized by the onset of features in infancy or early childhood and that has material basis in homozygous or compound heterozygous mutation in the INTS11 gene on chromosome 1p36.
Identifier: DOID:0081387
Synonyms: NEDMLOB
Parent terms: is a autosomal recessive intellectual developmental disorder
